Organism: Escherichia coli K-12
Source: Gene Ontology annotations
Aspect: molecular function
Evidence codes: IDA direct assay; IEA electronic annotation

Genes annotated directly (1):
- aes: enables, IDA PMID:9576853; IEA

Further genes annotated to more specific terms (1):
- nanS (N-acetyl-9-O-acetylneuraminate esterase)

GO term: acetylesterase activity
Catalysis of the reaction: an acetic ester + H2O = an alcohol + acetate.
Identifier: GO:0008126
Parent terms: is a short-chain carboxylesterase activity
Child terms with annotated genes: sialate O-acetylesterase activity (1)
